muscle cell of tergosternal muscle 47a
Drosophila melanogaster, FlyBase phenotype annotations (phenotypic class, or the anatomical structure affected)

Any muscle cell (FBbt:00005074) that is part of some tergosternal muscle 47a (FBbt:00058894).

Identifier: FBbt:00003373
Synonyms: DVM 47a cell
Parent terms: is a tergosternal muscle cell; part of tergosternal muscle 47a

Genes whose perturbation gives this phenotype (3):
- flw (flapwing): flw<2> PMID:410901
- vtw (vertical wings): vtw<2> PMID:410901; vtw<1> PMID:410901
- wupA (wings up A): wupA<hdp-2> PMID:1899228; wupA<hdp-2> PMID:410901; wupA<hdp-3> PMID:8052239
